# detection of yeast

Organism: Macaca mulatta
Source: Gene Ontology annotations
Aspect: biological process
Evidence codes: IEA electronic annotation

The series of events in which a stimulus from a yeast is received and converted into a molecular signal.

Genes annotated directly (1):
- CLEC6A (C-type lectin domain containing 6A): involved in, IEA

Identifier: GO:0001879
Parent terms: is a response to yeast; is a detection of fungus
